EIF2AK3
Homo sapiens, miEAA, miRTarBase mature

microRNAs (4):
hsa-miR-215-5p, hsa-miR-335-5p, hsa-miR-26b-5p, hsa-miR-192-5p
